# alcohol abuse

Organism: Homo sapiens
Source: Harmonizome dataset DISEASES Text-mining Gene-Disease Association Evidence Scores
Set type: disease
Association: gene-disease associations from automated text-mining of biomedical literature
Measurement: association by text-mining

A substance abuse that involves the recurring use of alcoholic beverages despite negative consequences. (Human Disease Ontology, DOID_1574)

Genes (278):
TF, GGT1, CYP2E1, ADH1B, GGT2P, ALDH2, GOT1, GOT2, ADH4, DRD2, IQUB, PLSCR5, CD4, AFP, UROD, ALB, HTR3A, CRH, CAT, ALPG, ALPP, ALPL, SLC6A4, ADH7, PNOC,
POMC, DRD4, ADH1A, UBL3, INS, TNF, FTH1, FTL, CTRC, CNR1, F2, TLR4, NCALD, PRSS30P, PRSS1, ALDH1B1, GLUD2, PTH, CBARP, KCNJ6, UCN3, APOBEC3H, CCK, NPY, CORT,
ARHGAP42, NOL3, NPY5R, ARHGAP10, GALR3, CHRNA10, SPINK1, CD79A, GOLGB1, MAN1A1, CHRNB4, CHRNA5, HFE, IGF1, SCAP, GAL, KCNMA1, MAOA, BGLAP, APOBEC3C, CYP2B6, BDNF, CAGE1, OPRM1, GPX5,
GPX4, OPRL1, SOD2, GRM7, GPX1, APLF, CRHR1, ACE, DRD1, CREB1, BMAL2, ANKRD23, ST3GAL2, PRL, TKT, TBK1, JMJD1C, MYDGF, GABRA2, CHRNA9, BPI, CTSB, CHRNA3, FBXO32, MAOB,
TGFB1, CASP3, APOB, HTR1A, GABBR1, DRD3, UCN, PDCD6IP, IFNL3, RORB, ANKK1, IL6, GRM3, HEXB, OTP, TLN2, MESD, DBH, TXN2, HOMER2, CACNA2D1, LEP, SHBG, ABCA8, ALAD,
FGD1, GRIK3, ST8SIA6, MC3R, GSTA3, GSTA2, CHRNA4, FOS, GSTA4, DRD5, GSTA1, TP53, PNPLA3, IPO8, AOX1, CRP, SLC35B4, PARP9, SOX3, SH3RF1, ALDH3A2, HCRT, CHRNA2, TRAPPC10, PDYN,
LPL, CSH1, CHRNA7, FGGY, GLRX2, EGOT, IL1B, RGS7, GLDN, OCLN, NRDC, HESX1, REG1A, TKFC, TIPE2, AVEN, CSH2, LMO3, GABRB1, GPT, VRK2, ADAR, LIPE, COMT, MB,
GRIN2B, HTR5A, GSR, DECR1, PER1, HBA2, UGT8, NPS, KMT2A, MMP8, APOA2, GRIA1, ADH6, YJU2B, KCNJ12, NOX3, FDFT1, KIN, PMM2, SLC1A2, RASGRP3, ARHGEF19, UGT1A7, CEL, NAT2,
PSMD9, UNC13A, ALLC, STX10, PPARA, PDLIM5, PRKACA, GRIP1, PDE6C, SH3BP5, MAPK1IP1L, IRS4, FOXJ2, TRH, TJP1, GSTM2, BMAL1, CERT1, CFTR, ALDH1A1, NR1D1, ROBO4, HBA1, CCKAR, KLF11,
STX1B, PRAC1, BHLHE22, GRM2, KCNAB2, PRRC2A, MTOR, MEF2C, TCF21, DNAH8, CARTPT, CHAT, POLR2A, ITGAM, AUTS2, C3, SAA4, FOXH1, MLXIPL, LPA, FOSB, ST3GAL1, SULT2A1, CMAS, IL10,
PLIN3, GPT2, GABRA1, TTK, PAM, IFNA1, MMP2, UGP2, HES2, DGAT2, CHRNB1, RPLP0, GRB2, HRAS, PPT1, RNPEP, TARBP2, CHRFAM7A, BIN2, SGTA, IGF2BP3, HAMP, CDH4, HP, CHRNB2,
CPB1, ADCY2, TET1
